Organism: Homo sapiens
Source: Probes & Drugs

Targets (4):
- ADAM17 (ADAM metallopeptidase domain 17): biochemical pActivity 6.85; cellular pActivity 5.11
- MMP13 (matrix metallopeptidase 13): biochemical pActivity 5.74
- MMP14 (matrix metallopeptidase 14): biochemical pActivity 5.17
- MMP2 (matrix metallopeptidase 2): biochemical pActivity 6.57

Compound: PD005435
